Organism: Mus musculus
Source: Gene Ontology annotations
Aspect: molecular function
Evidence codes: IDA direct assay

Genes annotated directly (1):
- Slc7a2 (solute carrier family 7 (cationic amino acid transporter, y+ system), member 2): enables, IDA PMID:8195186

GO term: high-affinity L-ornithine transmembrane transporter activity
Enables the transfer of L-ornithine from one side of a membrane to the other. In high-affinity transport the transporter is able to bind the solute even if it is only present at very low concentrations.
Identifier: GO:0097627
Synonyms: high affinity L-ornithine transmembrane transporter activity
Parent terms: is a L-ornithine transmembrane transporter activity
